Disease: Paganini-Miozzo syndrome
Species: Homo sapiens
Database: Alliance of Genome Resources disease annotations
Description: A syndromic X-linked intellectual disability characterized by global developmental delay, impaired intellectual development, high myopia, and mild dysmorphic facial features that has material basis in hemizygous mutation in the HS6ST2 gene on chromosome Xq26.2.
Identifier: DOID:0111843
Synonyms: HS6ST2-RELATED CONDITION; MENTAL RETARDATION, X-LINKED, SYNDROMIC, PAGANINI-MIOZZO TYPE; MRXSPM
Parent terms: is a syndromic X-linked intellectual disability; is a X-linked recessive disease; is a syndrome
Evidence codes: IAGP association of genotype and phenotype

Associated genes (1):
- HS6ST2 (heparan sulfate 6-O-sulfotransferase 2): implicated, IAGP
